Organism: Homo sapiens
Source: Harmonizome dataset GO Biological Process Annotations 2023
Set type: biological process
Association: gene-biological process associations from curated gene annotations
Measurement: association by literature curation

Genes (39):
MPHOSPH10, DHX37, NAT10, UTP6, RPS8, NOB1, WDR46, SPPL2B, RIOK2, RIOK3, SNU13, RRP36, HEATR1, RPS28, TSR3, IGF2BP3, MRPS11, NOL10, WDR43, LSM6, DCAF13, NOP14, RPS19, SRFBP1, TSR2,
UTP25, WDR3, PWP2, UTP3, DDX52, NGDN, RIOK1, RPS16, NOL11, LOC102724159, RPS14, BMS1, UTP4, TSR1

Set: maturation of SSU-rRNA
Any process involved in the maturation of a precursor Small SubUnit (SSU) ribosomal RNA (rRNA) molecule into a mature SSU-rRNA molecule. (Gene Ontology, GO_0030490)
Link: http://amigo.geneontology.org/amigo/term/GO_0030490
